Wdr89
Mus musculus, miEAA, miRTarBase mature

microRNAs (22):
mmu-miR-471-3p, mmu-miR-297b-3p, mmu-miR-30c-5p, mmu-miR-466d-3p, mmu-miR-466a-3p, mmu-miR-488-3p, mmu-miR-3097-3p, mmu-miR-509-5p, mmu-miR-467g, mmu-miR-384-5p, mmu-miR-30b-5p, mmu-miR-466e-3p, mmu-miR-717, mmu-miR-30a-5p, mmu-miR-544-5p, mmu-miR-30d-5p, mmu-miR-30e-5p, mmu-miR-335-3p, mmu-miR-709, mmu-miR-1894-3p, mmu-miR-3473d, mmu-miR-674-5p
